Relations of Homo sapiens QRFPR in curated interaction databases, through Pathway Commons

QRFPR interacts with GJA8 (IntAct/BioGRID) [PMID 32296183]; NTM (IntAct/BioGRID) [PMID 32296183]; PTEN (BioGRID) [PMID 15717329].